gga-miR-6711-5p
Gallus gallus, miRDB v6.0

Method: targets predicted by MirTarget, scored from 50 to 100; a score above 80 is most likely real

Predicted targets, score 80 to 90 (8):
KCNG3 KAT14 PRELID3A SGCG TPBG SPIN1L GGT7 HMGN2P46

Predicted targets, score 90 to 100 (1):
USP44

Transcript models since retired from RefSeq, score 80 or more (18):
XM_001233410, XM_004949280, XM_004949281, XM_004949282, XM_004949283, XM_004949285, XM_004949286, XM_015280443, XM_015280444, XM_015280445, XM_015280446, XM_015280448, XM_015280450, XM_015283952, XM_015286434, XM_015287736, XM_015293465, XM_015300449
